GO term: vacuole-mitochondrion membrane contact site
Species: Aspergillus nidulans FGSC A4
Database: Gene Ontology annotations
Description: A zone of apposition between the vacuolar membrane and the mitochondrial outer membrane, important for transfer of lipids between the two organelles.
Identifier: GO:1990816
Synonyms: vacuole and mitochondria patch; vCLAMP
Parent terms: is a organelle membrane contact site
Aspect: cellular component
Evidence codes: IEA electronic annotation

Genes annotated directly (3):
- ANIA_04478 (putative cation chloride cotransporter): located in, IEA
- ANIA_06986 (calcium/hydrogen antiporter): located in, IEA
- yvc1 (protein yvc1): located in, IEA
